Organism: Homo sapiens
Source: miEAA, miRTarBase mature

microRNAs (9):
hsa-miR-103a-3p, hsa-miR-16-1-3p, hsa-miR-16-5p, hsa-miR-193b-3p, hsa-miR-221-3p, hsa-miR-330-5p, hsa-miR-423-5p, hsa-miR-7-5p, hsa-miR-96-5p

microRNA set: ZYX
